# sinonasal undifferentiated carcinoma

Organism: Rattus norvegicus
Source: Rat Genome Database disease ontology annotations
Evidence codes: ISO sequence orthology

A nasal cavity carcinoma that arises from the sinonasal tract and that is characterized by the presence of small to medium size malignant cells.

Genes annotated directly (3):
- Smarcb1 (SWI/SNF related BAF chromatin remodeling complex subunit B1): ISO PMID:30120966
- Maml3 (mastermind-like transcriptional coactivator 3): ISO from CTD PMID:24859338
- Pax3 (paired box 3): ISO from CTD PMID:24859338

Identifier: DOID:0080799
Parent terms: is a paranasal sinus cancer; is a nasal cavity carcinoma
